microRNA set: P04380 Cortocotropin releasing factor receptor signaling pathway
Species: Rattus norvegicus
Database: miEAA, miRWalk Pathways mature

microRNAs (3):
rno-miR-128-3p, rno-miR-146a-5p, rno-miR-290
